GO term: translation initiation ternary complex
Species: Mus musculus
Database: Gene Ontology annotations
Description: A ribonucleoprotein complex that contains aminoacylated initiator methionine tRNA, GTP, and initiation factor 2 (either eIF2 in eukaryotes, or IF2 in prokaryotes). In prokaryotes, fMet-tRNA (initiator) is used rather than Met-tRNA (initiator).
Identifier: GO:0044207
Synonyms: translation initiation (ternary) complex
Parent terms: is a ribonucleoprotein complex; part of cytoplasm
Aspect: cellular component
Evidence codes: IEA electronic annotation; ISO sequence orthology

Genes annotated directly (1):
- Eif2s1 (eukaryotic translation initiation factor 2, subunit 1 alpha): part of, ISO; IEA
